# maxillary palp basiconic sensillum pb1

Organism: Drosophila melanogaster
Source: Alliance of Genome Resources curated wild-type expression

Basiconic olfactory sensillum of maxillary palp that is innervated by the dendrites of two ORNs, 42a and 71a (Couto et al., 2005; Goldman et al., 2005).

Genes expressed here (4):
- Obp19d (Odorant-binding protein 19d): (adult stage, immunohistochemistry) PMID:11754509
- Or42a (Odorant receptor 42a): (adult stage, in situ reporter) PMID:15748842
- Or71a (Odorant receptor 71a): (adult stage, in situ reporter) PMID:17220884; (adult stage, in situ reporter) PMID:16139208; 1 more
- pdm3 (pou domain motif 3): (adult stage, immunohistochemistry) PMID:18614681

Identifier: FBbt:00067040
Parent terms: is a maxillary palp basiconic sensillum
